Organism: Danio rerio
Source: Gene Ontology annotations
Aspect: biological process
Evidence codes: IEA electronic annotation

Genes annotated directly: involved in, IEA (5):
- gc (GC vitamin D binding protein)
- slc19a1 (solute carrier family 19 member 1)
- slc19a2 (solute carrier family 19 member 2)
- slc19a3a (solute carrier family 19 member 3a)
- slc19a3b (solute carrier family 19 member 3b)

Further genes annotated to more specific terms (4):
slc23a1, slc44a4, slc23a2, slc5a6a

GO term: vitamin transmembrane transport
The process in which a vitamin is transported across a membrane. A vitamin is one of a number of unrelated organic substances that occur in many foods in small amounts and that are necessary in trace amounts for the normal metabolic functioning of the body.
Identifier: GO:0035461
Synonyms: vitamin membrane transport
Parent terms: is a vitamin transport; is a transmembrane transport
Child terms with annotated genes: L-ascorbic acid transmembrane transport (2); pantothenate transmembrane transport (1); thiamine transmembrane transport (1)
